OVOL3 (ovo like zinc finger 3)
Homo sapiens, ChEA3 tissue library, fibroblast

Content: genes co-expressed with the factor in samples of this tissue

Co-expressed genes (300):
CTD-2318O12.1, CSAG1, MCIDAS, MAGEA12, SIGLEC22P, VENTXP5, AMH, MAGEA3, RP11-551L14.7, MAGEC2, DMBT1, CSAG4, FOXM1, PAGE2, DDX11, RECQL4, TMPRSS15, CHTF18, TEX14BP, MICAL3, NSD2, CPSF7, KIR2DL3, KIF18B, ARL14EPL,
CCDC85C, RXFP2, RP11-669M2.2, SPEM1, RP11-655G22.2, MS4A6E, FOXG1, WDR62, TROAP, GNG13, SSRP1, KRT80, OR2T32P, CDH24, RTP3, KRT81, TACC3, NCAPD2, WDR90, OR2T8, MAGEA6, SNRNP200, PKN3, OR2T33, AL589743.1,
RP11-545J16.1, RAP1GAP2, POLE, ACTN4, NDOR1, C20orf204, DDX12P, CDH9, FKBP4, PCNX3, RTEL1-TNFRSF6B, RP11-22B23.1, POLD1, SF3B3, PAGE1, CHKB-CPT1B, ATXN2L, CCDC116, CLK3P2, PAGE5, C7orf57, MAGEA2, ESPL1, CDCA5, FANCG,
ARHGEF17, KIR2DL4, TEX13B, CAPN15, KLC2, TEX13A, PTPRJ, IGKV1OR-2, LMNB2, INCENP, ADIPOR2, GRK2, EPHA5, PRRC2A, OTX1, RP11-697E23.1, CLUH, RBMY2QP, DQX1, SBK2, U2AF2, IQGAP3, WWP2, FBP2, TONSL,
ILF3, MCM5, HNRNPUL1, MFNG, SF1, PTPRF, PKMYT1, KIFC1, CDRT15L2, UBL5P4, RP11-551L14.8, CPT1B, GANAB, CABYRP1, OR6F1, FANCA, KMT2B, INPPL1, PRPF19, CAMK2N2, HIRA, ELMO3, CADM4, XPO6, MDC1,
CENPO, HDGF, RYR1, SRRT, EDC4, OR14K1, CT47A11, RBM14, GTSE1, PLCB4, MTA2, PRR22, RP11-125O5.2, TCOF1, RAVER1, STIP1, NDUFB9P1, MCM4, E2F1, KHSRP, CTC-490E21.12, EIF4G1, EWSR1, ARHGAP33, MAGEA2B,
NAP1L4P2, AJ239321.3, MSTN, C15orf62, SLCO1B1, F13B, NEURL4, ASXL1, KRT8P32, MAP3K11, GAPDHP49, RP11-737G21.1, SRRM2, HCFC1, RPS27P1, CH17-212P11.8, RELT, EEF1A1P40, CCR3, ZDHHC8, FAM133A, RP11-844P9.4, RP11-173D3.3, LY6K, TELO2,
RANGAP1, SPAG5, CTB-60B18.17, SYMPK, PRPF8, AJUBA, NOL6, ERCC2, SART1, CSAG3, TSSK5P, H1-0, EFHD2, TMEM201, NUMA1, NAA40, PTBP1, RP11-927P21.4, RTEL1, EDDM3CP, ATN1, CLASRP, H2AC9P, RPS6KA4, ARSI,
CYCSP6, MKI67, FEN1, CNTROB, PILRB, SF3A1, FBF1, DNMT1, DCAF15, DDX39B, TOMM40, DOK3, BRINP3, PSMD3, NPLOC4, MS4A4A, GGA3, CDC20, CAD, TAF1C, CYP2D8P, CDKN2C, NETO2, LIME1, RP11-1379J22.7,
LMNB1, SPINDOC, HNRNPL, XRCC3, FUS, MCM2, SYNGR4, CIT, RP11-481L19.2, NUP188, TEKTIP1, DAGLA, CCAR2, CAPSL, DHX38, LLNLR-304A6.2, YBX1, DENND4B, RP11-141C7.5, DHX34, SLC7A5, C1QL1, TPX2, RACGAP1, LLGL1,
CHERP, GSK3A, NOP2, DNM2, MEN1, ZNF598, H2AX, CRKL, FLNB, PI4KA, MATN2, MYLK2, AC016717.1, TMEM86B, PLK1, ELOA3BP, ACIN1, CEP131, MAP3K14, MSH5-SAPCD1, MLLT6, DCAF8L1, CXXC1, CDC45, MARK2,
PPME1, MROH6, MUS81, MYBL2, LRRC45, SLC7A1, RPTOR, WWC1, MAGEB2, DHX37, ANLN, STOX1, SCRIB, MICALL1, SRCAP, WNK1, CNOT3, BAG6, TRIM28, SIPA1L3, ZMIZ2, CCHCR1, LIG1, NACC1, PPRC1
